Organism: Bos taurus
Source: Gene Ontology annotations
Aspect: biological process
Evidence codes: IEA electronic annotation

Genes annotated directly (1):
- SLC16A6 (solute carrier family 16 member 6): involved in, IEA

Further genes annotated to more specific terms (203):
ABCB11 ABCC1 ABCC10 ABCC11 ABCC2 ABCC3 ABCC5 ABCC6 ABCD1 ABCD2 ABCD3 ABCD4 ABCG2 ACE ALB APOE ARL6IP5 ATP8B1 CASP6 CD36 CPT1B CPT2 CRABP1 CRABP2 CTNS
DRD2 DRD3 DRD4 FABP1 FABP12 FABP2 FABP3 FABP4 FABP5 FABP6 FABP7 FABP9 FOLR1 GJA1 KCNK1 LEP LLGL2 LOC101906939 LOC112443425 LOC132345588 LOC504861 LOC506670 LOC507201 LOC509911 LOC518526
LOC521383 LOC525820 LOC540841 LOC613966 LOC615045 LRP2 LRRC8B LRRC8C LRRC8E LYN MFSD12 MFSD2A MGC138914 MPC1 MPC1L MPC2 NHERF1 NOS2 OC90 PLA2G12B PLA2G1B PLA2G2C PLA2G2D3 PLA2G2D4 PLA2G2E
PLA2G2F PLA2G3 PLA2G5 PMP2 PPARD PROCA1 PSAP RBP1 RBP5 RPS6KB1 SFXN1 SFXN2 SFXN3 SLC10A2 SLC10A3 SLC10A6 SLC13A2 SLC13A5 SLC15A4 SLC16A1 SLC16A12 SLC16A13 SLC16A3 SLC16A5 SLC16A7
SLC16A8 SLC16A9 SLC17A5 SLC17A6 SLC17A7 SLC19A1 SLC1A1 SLC1A2 SLC1A3 SLC1A4 SLC1A5 SLC1A6 SLC1A7 SLC22A1 SLC22A11 SLC22A2 SLC22A6 SLC22A7 SLC22A8 SLC22A9 SLC23A2 SLC25A1 SLC25A10 SLC25A11 SLC25A12
SLC25A13 SLC25A15 SLC25A22 SLC25A26 SLC25A29 SLC25A35 SLC25A38 SLC25A44 SLC25A45 SLC26A10 SLC26A11 SLC26A2 SLC26A3 SLC26A4 SLC26A5 SLC26A7 SLC26A8 SLC27A1 SLC27A2 SLC27A3 SLC2A1 SLC32A1 SLC35D1 SLC36A1 SLC36A2
SLC36A4 SLC38A1 SLC38A10 SLC38A11 SLC38A2 SLC38A3 SLC38A5 SLC38A6 SLC38A7 SLC38A8 SLC38A9 SLC3A1 SLC43A1 SLC43A2 SLC43A3 SLC46A1 SLC47A1 SLC51A SLC51B SLC5A12 SLC5A6 SLC66A1 SLC6A1 SLC6A11 SLC6A12
SLC6A13 SLC6A15 SLC6A17 SLC6A20 SLC6A5 SLC6A6 SLC6A8 SLC6A9 SLC7A1 SLC7A10 SLC7A11 SLC7A14 SLC7A2 SLC7A3 SLC7A6 SLC7A7 SLC7A8 SLC7A9 SLCO1C1 SLCO2A1 SLCO3A1 SLCO4A1 SPX TMEM44 TTYH1
TTYH3 UCP2 VPS54

GO term: organic acid transport
The directed movement of organic acids, any acidic compound containing carbon in covalent linkage, into, out of or within a cell, or between cells, by means of some agent such as a transporter or pore.
Identifier: GO:0015849
Parent terms: is a transport
Child terms with annotated genes: alkanesulfonate transmembrane transport (3); carboxylic acid transport (204)
